# MP_DILATED_GALLBLADDER

Organism: Mus musculus
Source: MSigDB 2026.2.Mm, Mammalian Phenotype Ontology

abnormal distention of the gall bladder due to accumulation of fluid or bile

Members (6):
- Arl3 (ADP-ribosylation factor-like 3)
- Bicc1 (BicC family RNA binding protein 1)
- Cftr (CF transmembrane conductance regulator)
- Chuk (conserved helix-loop-helix ubiquitous kinase)
- Gucy1b1 (guanylate cyclase 1, soluble, beta 1)
- Thbs1 (thrombospondin 1)

Exact source: MP:0009343
